Set: PMC6145927-41467 2018 5729 MOESM6 ESM.xlsx-TF Activity Genesets-Chu GATA3 UP
Species: Homo sapiens
Database: Enrichr library Rummagene signatures
Study: PMC6145927
Set type: gene sets mined from supplementary tables of open-access papers
Resource: https://rummagene.com/

Labelled up (85):
ADAMTS9, ADARB1, AK5, BMP5, CA2, CCDC85A, CDH1, CEACAM1, CEACAM21, CEACAM3, CEACAM4, CEACAM5, CEACAM6, CEACAM7, CFAP95, CGA, CLCN5, CLIC5, CXCL16, CYFIP2, DMKN, DPP4, ENTPD3, EPPK1, F11R,
FAM174B, FAM184B, GPR87, GPRC5B, GREB1L, GRTP1, HEY1, HHIP, HKDC1, HSD3B1, HSD3B2, IL1A, INHBA, JCAD, KRT14, KRT33A, LIPG, LONRF2, LPL, LUM, LYPD1, LYPD6B, MMP12, MMP3, MOXD1,
MPZL2, NEBL, NPPB, NUP210, ODAPH, OVOL2, PAPPA, PRND, PSG1, PSG3, PSG4, PSG6, PSG7, PSG8, PSG9, PTPN22, RASGRP1, RASSF2, RCAN2, RETREG1, RGS5, SAMSN1, SCG2, SLC27A2, SLC44A1,
SLC4A4, SLCO2A1, SPINT1, TMEM40, TMEM45B, TNFAIP3, TRIM29, UGT1A1, ZG16B, ZNF365
